Organism: Homo sapiens
Source: ChEA3 tissue library, endocrine glands
Content: genes co-expressed with the factor in samples of this tissue

Co-expressed genes (300):
TNFRSF11B, GLIS3, PLEKHO2, SLC1A1, SBF1, SKI, ZMIZ1, HIRA, CABLES1, ID4, SYNDIG1, SOX9, PRDM11, ZNF740, EPHB1, BCL2L11, CD24, FAM167A, PRKX, FOXE1, ITPRID2, LPCAT2, CSGALNACT1, MAT2A, COL23A1,
ISM1, FCGBP, CDH16, MATN2, ARHGEF17, KLF13, SETD1B, PUM2, ZFP36L2, LTBP4, BMP7, SORBS2, METRN, CCNI, PDIA3, SYS1, ARHGAP6, TMT1A, ID1, TMEM50B, TSHR, DIO2, SLC5A3, CREB3L2, RABGAP1,
PRAG1, PRDM16, AC009237.17, AC009238.7, KLF5, RAPH1, TTC7A, TPO, TDRD6, HLF, SLC26A4, NR1D2, LITAF, PRDM2, TXNDC11, RP11-529A4.4, ZNF507, ZCCHC24, CELSR2, AC078899.1, GRID1, CDR2, SLC20A2, PAX8, GPX3,
NPHP4, DUSP1, ATOH8, PFKFB2, VEGFC, SNX33, FMOD, AHCYL2, CNNM4, ERO1B, TENT4A, IFT140, BMP8B, GLT8D2, WDR72, SMOC2, SNED1, CDON, IPCEF1, ZMAT4, IRF2BP2, SCUBE3, SDC2, SH3RF1, SPEN,
CCDC85A, PODXL, SCN4B, BCL2, ADGRA3, UBTF, TNRC18, A4GALT, GALNT18, C16orf89, FAM174B, CTBP2, IFTAP, STARD13, LINGO2, PHF1, KDM4B, STXBP5L, TG, SETBP1, LRIG1, BMP8A, C2CD5, GLUL, PRR15L,
CTD-2182N23.1, AK8, GPR107, FCHO2, AKT2, KIT, KCTD2, PDE7B, FBXL3, CYBRD1, GALNT17, ELMO1, FZD8, KLHL22, PTPN21, MBTPS1, FHDC1, USP20, AFF1, ADD3, SEMA4D, USP54, CYTH3, HSP90B1, HECTD4,
SF1, TRIB1, CLIC3, BCAM, EPB41L4B, SNX18P14, ABCA2, HIVEP3, KDM1B, PTP4A2, PLEKHH1, GOLGA8N, FGD6, DIDO1, SLC35E2B, NEBL, ST6GALNAC2, PARD6G, KLHL8, LIN7A, PGF, ALDH1A1, WWOX, NDFIP1, HYOU1,
POLDIP3, MAP3K2, IYD, LIPG, SEMA3D, NFIA, SLC26A7, ZNF638, CPE, IGIP, SNTA1, WBP1L, SMAD6, AAK1, PDXK, ASAH1, TRIM33, LRRC75B, SUCNR1, KCTD10, SLC25A42, RRBP1, BNIP3P18, FMNL3, RP11-51L5.7,
AKAP1, TAMALIN, TFF3, TMEM123, PDGFRL, HHAT, NT5C2, ZBTB44, NOP53, HSD17B3, MMP15, SASH1, GANAB, SLC43A3, RP13-39P12.2, SLC4A4, ENPP5, LRP8, HEG1, TRMT9B, AXIN2, FBXL14, ZHX3, RIOX2, DCAF1,
PDE8B, SLC38A10, CRY2, AIF1L, TFF2, OLFML2A, HSD17B4, MTCH1, PAK1, PJA2, MLXIP, APMAP, ZBTB2, PLCXD2, AGAP1, TIMP3, EDN3, RCBTB2, CLCNKB, KCNAB1, SYNCRIP, RP11-288C17.1, MGAT1, LTBP2, CYP2D6,
RFTN1, CCDC9B, DEPTOR, JUP, ZBTB18, CTAGE4, ST3GAL1, HTR1E, PRKCQ, RPL21P12, KAT8, VEGFA, SLC22A23, DNAJC14, NTRK2, RPL3, TOMM20, PARM1, POGZ, ANGPTL1, RNF38, PATZ1, ABHD12, SLC41A1, PAN2,
AC007229.3, ARHGAP29, KIAA1671, RPL39P40, TSPAN4, TXNL1, SLC66A2, SEMA4A, GLCCI1, FZD1, CRABP1, FAAH, HOMER1, WSCD2, KMT2D, SESN3, PRMT3, EIF4G3, RIPK1, CAPN7, ASAP2, STX12, MATR3, AC019097.7, ATXN7L3B

Transcription factor: TSHZ3 (teashirt zinc finger homeobox 3)
